Gene list: Depletion of mitochondrial DNA
Species: Homo sapiens
Database: Enrichr library DisGeNET
Set type: genes associated with a disease
Resource: https://www.disgenet.org

Genes (22):
- DGKB (diacylglycerol kinase beta)
- FXN (frataxin)
- RRM2B (ribonucleotide reductase regulatory TP53 inducible subunit M2B)
- TK2 (thymidine kinase 2)
- TWNK (twinkle mtDNA helicase)
- SUCLG1 (succinate-CoA ligase GDP/ADP-forming subunit alpha)
- WDTC1 (WD and tetratricopeptide repeats 1)
- SMN1 (survival of motor neuron 1, telomeric)
- TFAM (transcription factor A, mitochondrial)
- CASP3 (caspase 3)
- VEGFA (vascular endothelial growth factor A)
- IRS1 (insulin receptor substrate 1)
- POLG (DNA polymerase gamma, catalytic subunit)
- DGKE (diacylglycerol kinase epsilon)
- FBXL4 (F-box and leucine rich repeat protein 4)
- SMN2 (survival of motor neuron 2, centromeric)
- MFN2 (mitofusin 2)
- MPV17 (mitochondrial inner membrane protein MPV17)
- SUCLA2 (succinate-CoA ligase ADP-forming subunit beta)
- ACO2 (aconitase 2)
- CS (citrate synthase)
- DGUOK (deoxyguanosine kinase)
